Organism: Homo sapiens
Source: ChEA3 tissue library, cervix
Content: genes co-expressed with the factor in samples of this tissue

Co-expressed genes (300):
MMP2, VAT1L, DCN, SPHKAP, CTSO, PCDHGB7, HEPH, WNT2, STON1, KCND2, HOXD13, PTGDR, COL24A1, FAM162B, CDO1, CTSK, LUM, PRRX1, SPON2, RP11-798K23.5, PCDHGB4, SELENOP, C1S, PAMR1, COL14A1,
DOK5, CNRIP1, BRINP1, PCDHGA12, TMOD1, LRCH2, NLGN1, CYBRD1, ANGPTL2, MAP1A, EMILIN1, PCDHB3, COL1A2, CPXM1, TCEAL7, MTCL3, CEMIP, OLFML3, PCDHA6, FAP, PCDHA3, PLPP4, RNF144A, METTL24, TMEM200A,
SNX9, KCNK2, ABCA6, PCDHB5, GNA14, TBC1D3E, MXRA8, MAGEH1, LOC100421166, RP11-703I16.3, TMEM35A, RSPO1, TCEAL2, CCDC178, SFRP1, NDN, PCDHGA11, GTF2IP4, LL0XNC01-240C2.1, PCDHGA3, SNAP91, SERPINF1, PCDHA7, WT1, SGIP1,
NIPAL2, H2BW2, RBMXP4, C1R, CNTNAP3P1, EFEMP2, SLC40A1, PDGFRA, TMEM132D, PTGFR, GPC6, AKAP19, DIXDC1, CTHRC1, ATP5PBP5, COL6A3, POMC, ZNF454, CALD1, RND3, MAN1A1, RAB9B, GPNMB, PURG, ADAM33,
PAM, PROS1, TIMP2, FNDC4, FGF7, C8orf48, HFM1, PTN, SLC2A10, PCDHGB2, RXFP1, CORO2B, TMEM215, MAGED4, XG, TPST1, C14orf132, C1QTNF5, ZNF502, SERPING1, RET, ACSS3, BCL2L10, TMEM204, MAGED4B,
RBM24, HSPB6, KANK2, FAM20A, DCAF12L2, TMSB15A, DPP4, TMEM252, PDZRN3, NEFM, EDA2R, LRRN4CL, MDK, ITM2B, NR0B1, APPL2, GNG8, CXCL12, LRRN1, HSD17B14, CATSPERT, PKIG, PKD2, TMEFF1, ISLR,
CLIP3, FAM131B, CDH11, STMN2, MGP, MIMS2, NAP1L3, LRFN5, RFX8, MAPK10, AEBP1, AMOT, LRRC66, PWWP3B, LRRC17, FMOD, PDGFD, UBE2D3P3, TENM4, THBS2, CDH13, GSC, PCDHGA4, CD248, RP13-565O16.2,
EPS8, GPRASP2, RP11-578F21.10, BEND6, GTF2A1L, COL6A2, ZNF521, MFAP4, RAB23, SERP2, WBP1L, ASTN1, PTGES3P1, HYDIN2, USP9YP21, TMEM150C, PCDHA2, CCL11, ZEB1, SMPDL3A, ANPEP, SPOCK1, SRPX2, AC026369.1, PCDHA8,
SERINC1, BEX4, ADAMTS7, ZMAT4, PCDHB7, PBXIP1, LPAR1, HSPB2-C11orf52, HPSE2, GSTA4, FRZB, PALLD, ALDH1A1, FBLN1, HOXA13, MITF, LIMS4, PCDHGA2, XPNPEP2, ABCA9, THY1, KIDINS220, NPR2, MAP6, MYZAP,
SALL1, MFGE8, KRTAP1-5, CASP12, PNMA8B, ST8SIA2, CLDN23, RP11-137N23.1, RP5-981L23.2, MICU3, UBL3, PCDH18, ALDH1A2, COL6A1, GAS2, PLAAT5, PGM5P4, PLXDC2, FAM114A1, CNTN6, CYS1, HSPB2, ARHGAP24, RASL12, CLDN11,
SPATA18, RSPO2, ARMCX1, MMP3, PTGER2, FIBIN, GRIA3, SOBP, MASP1, NR2F2, ADCY8, ADGRL4, TEK, PARVA, DIRC1, KIAA1755, DNAI3, SLC2A12, PRSS35, PDPN, CLIC4, RECK, SLC7A8, COL21A1, ZNF804A,
ZC2HC1A, TSPYL5, WIPI1, PCDHGB3, CNTN4, GOLGA6L5P, CAPN6, RHOQ, POSTN, IL17RD, MOXD1, B3GALNT2P1, F2R, TCF4, TRPA1, MDFIC, CCNG2, MEGF10, MAF, SULF1, MSTN, GREM1, MRAS, TP53INP1, DACT1

Transcription factor: HOXD12 (homeobox D12)
